GO term: FAD transmembrane transporter activity
Species: Canis lupus familiaris
Database: Gene Ontology annotations
Description: Enables the directed movement of flavin-adenine dinucleotide (FAD) from one side of a membrane to the other. FAD forms the coenzyme of the prosthetic group of various flavoprotein oxidoreductase enzymes, in which it functions as an electron acceptor by being reversibly converted to its reduced form.
Identifier: GO:0015230
Synonyms: flavin adenine dinucleotide transmembrane transporter activity; flavin-adenine dinucleotide transmembrane transporter activity
Parent terms: is a nucleotide transmembrane transporter activity
Aspect: molecular function
Evidence codes: IBA biological aspect of ancestor; IEA electronic annotation

Genes annotated directly (2):
- SLC25A32 (solute carrier family 25 member 32): enables, IBA; IEA
- SLC25A17 (solute carrier family 25 member 17): enables, IBA; IEA
